# Cerebral Infarction

Organism: Homo sapiens
Source: DisGeNET, curated associations
Class: Disease or Syndrome

Associated genes (11):
- NPY (neuropeptide Y): score 0.50; CTD; 1 papers
- PLAT (plasminogen activator, tissue type): score 0.39; CTD; 6 papers
- ALOX5AP (arachidonate 5-lipoxygenase activating protein): score 0.37; CTD; 0 papers
- NOS3 (nitric oxide synthase 3): score 0.36; CTD; 0 papers
- F2 (coagulation factor II, thrombin): score 0.35; CTD; 0 papers
- F5 (coagulation factor V): score 0.34; CTD; 0 papers
- PRKCH (protein kinase C eta): score 0.33; CTD; 0 papers
- ADH1B (alcohol dehydrogenase 1B (class I), beta polypeptide): score 0.31; CTD; 1 papers
- PLAU (plasminogen activator, urokinase): score 0.31; CTD; 3 papers
- VDR (vitamin D receptor): score 0.31; CTD; 1 papers
- HBA1 (hemoglobin subunit alpha 1): score 0.30; CTD; 1 papers

UMLS: C0007785
